# Streptococcus pneumonia

Organism: Mus musculus
Source: Rat Genome Database disease ontology annotations
Evidence codes: IEP expression pattern; IMP mutant phenotype

A bacterial pneumonia has material basis in Streptococcus pneumoniae.

Genes annotated directly (16):
- Itgb2 (integrin beta 2): susceptibility, IMP PMID:11390487
- Ifng (interferon gamma): IEP PMID:21887255
- Ripk3 (receptor-interacting serine-threonine kinase 3): exacerbates, IMP PMID:33625952
- Irak3 (interleukin-1 receptor-associated kinase 3): severity, IMP PMID:22492852
- Pdcd1 (programmed cell death 1): treatment, IMP PMID:25624454
- Tnf (tumor necrosis factor): IEP PMID:21887255
- Ido1 (indoleamine 2,3-dioxygenase 1): IEP PMID:20385761
- Atm (ataxia telangiectasia mutated): exacerbates, IMP PMID:27421701
- Btk (Bruton agammaglobulinemia tyrosine kinase): IMP PMID:30873567
- Lamp1 (lysosomal-associated membrane protein 1): IEP PMID:21887255
- Pik3cd (phosphatidylinositol-4,5-bisphosphate 3-kinase catalytic subunit delta): treatment, IMP PMID:30093657
- Ncr1 (natural cytotoxicity triggering receptor 1): severity, IMP PMID:21887255
- Pik3cg (phosphatidylinositol-4,5-bisphosphate 3-kinase catalytic subunit gamma): severity, IMP PMID:17322108
- Il6 (interleukin 6): IEP PMID:21887255
- Cd209b (CD209b antigen): severity, IMP PMID:16134084
- Marco (macrophage receptor with collagenous structure): exacerbates, IMP PMID:15263032

Identifier: DOID:0040084
Parent terms: is a bacterial pneumonia; is a Streptococcal Infections
